microRNA set: GO0035372 protein localization to microtubule
Species: Mus musculus
Database: miEAA, miRWalk GO mature

microRNAs (1):
mmu-miR-7b-5p
